# Cowden syndrome 5

Organism: Xenopus laevis
Source: Alliance of Genome Resources disease annotations
Evidence codes: IEA electronic annotation

A Cowden syndrome that has material basis in heterozygous mutation in the PIK3CA gene on chromosome 3q26.

Associated genes (2):
- pik3ca.L (phosphatidylinositol-4,5-bisphosphate 3-kinase catalytic subunit alpha L homeolog): implicated via orthology, IEA based on PIK3CA (Hsa)
- pik3ca.S (phosphatidylinositol-4,5-bisphosphate 3-kinase catalytic subunit alpha S homeolog): implicated via orthology, IEA based on PIK3CA (Hsa)

Identifier: DOID:0081001
Synonyms: Cowden disease 5; CWS5; PIK3CA CONSTITUTIONAL SYNDROME
Parent terms: is a autosomal dominant disease; is a Cowden syndrome
